Organism: Bos taurus
Source: Gene Ontology annotations
Aspect: biological process
Evidence codes: ISS sequence or structural similarity

Genes annotated directly (1):
- SIRT4 (sirtuin 4): involved in, ISS

GO term: peptidyl-lysine deacetylation
The removal of an acetyl group from an acetylated lysine residue in a peptide or protein.
Identifier: GO:0034983
Parent terms: is a protein deacetylation; is a peptidyl-lysine modification
